membrane (part 1 of 2)
Arabidopsis thaliana, Gene Ontology annotations

A lipid bilayer along with all the proteins and protein complexes embedded in it and attached to it.

Identifier: GO:0016020
Parent terms: is a cellular anatomical structure
Child terms with annotated genes: plasma membrane (3725); clathrin-coated pit (27); outer membrane (585); extrinsic component of membrane (53); organelle membrane (2744); phagophore assembly site membrane (15); photosynthetic membrane (457); nuclear outer membrane-endoplasmic reticulum membrane network (667); coated membrane (69); side of membrane (60); plasma membrane region (43); membrane protein complex (601); membrane microdomain (5)
Aspect: cellular component
Further genes annotated only to more specific terms: 3775
Evidence codes: EXP inferred from experiment; HDA high-throughput direct assay; IBA biological aspect of ancestor; IDA direct assay; IEA electronic annotation; ISS sequence or structural similarity; NAS non-traceable author statement; RCA reviewed computational analysis; TAS traceable author statement

Genes annotated directly (438):
- 3BETAHSD/D1: located in, IDA PMID:16835224
- 3BETAHSD/D2: located in, IDA PMID:16835224
- AAC3: located in, IDA PMID:12084057
- AAP7: is active in, IBA | located in, ISS PMID:12244056
- AAP8: is active in, IBA | located in, ISS PMID:12244056
- AAT1: located in, IEA; ISS PMID:8618839
- ABCB4 (ATP binding cassette subfamily B4): is active in, IBA | located in, IDA PMID:16243904; HDA PMID:25293756; IEA
- ACA2: located in, IDA PMID:10631259; IEA
- ACA9: located in, HDA PMID:25293756; IEA
- ACD6: is active in, IBA | located in, IDA PMID:16297071; ISS PMID:14507999
- AFH1: located in, IDA PMID:10929945; IEA
- AGP1: located in, TAS PMID:12068095; TAS PMID:12805588
- AGP10: located in, TAS PMID:11006345; TAS PMID:12068095; TAS PMID:12805588
- AGP11: located in, TAS PMID:12068095; TAS PMID:12805588
- AGP12: located in, TAS PMID:12068095; TAS PMID:12805588; IEA
- AGP13: located in, TAS PMID:12068095; TAS PMID:12805588; IEA
- AGP14 (arabinogalactan protein 14): located in, TAS PMID:12068095; TAS PMID:12805588; IEA
- AGP15: located in, TAS PMID:12068095; TAS PMID:12805588; IEA
- AGP16: located in, TAS PMID:12068095; TAS PMID:12805588
- AGP17 (arabinogalactan protein 17): located in, TAS PMID:12068095; TAS PMID:12805588
- AGP18: located in, TAS PMID:12068095; TAS PMID:12805588
- AGP19: located in, TAS PMID:12068095; TAS PMID:12805588
- AGP2: located in, TAS PMID:12068095; TAS PMID:12805588
- AGP20: located in, TAS PMID:12068095; TAS PMID:12805588
- AGP21: located in, TAS PMID:12068095; TAS PMID:12805588; IEA
- AGP22: located in, TAS PMID:12068095; TAS PMID:12805588
- AGP23: located in, TAS PMID:12068095; TAS PMID:12805588
- AGP24: located in, TAS PMID:12068095; TAS PMID:12805588
- AGP25: located in, TAS PMID:12068095; TAS PMID:12805588
- AGP26: located in, TAS PMID:12068095; TAS PMID:12805588
- AGP27: located in, TAS PMID:12068095; TAS PMID:12805588
- AGP4 (arabinogalactan protein 4): located in, TAS PMID:12068095; TAS PMID:12805588
- AGP40: located in, TAS PMID:12068095; TAS PMID:12805588
- AGP6: located in, TAS PMID:12068095; TAS PMID:12805588
- AGP7: located in, TAS PMID:12068095; TAS PMID:12805588
- AGP9: located in, TAS PMID:12068095; TAS PMID:12805588
- AIR12: located in, TAS PMID:12068095; TAS PMID:12805588
- ALA1: located in, IDA PMID:22514601; IEA
- AMP1: located in, NAS PMID:21434423
- AMSH1 (associated molecule with the SH3 domain of STAM 1): colocalizes with, ISS | is active in, IBA | located in, IEA
- AMSH3: colocalizes with, IDA PMID:20543027 | located in, IEA
- ANNAT1: located in, IDA PMID:15161963; IEA
- ANT1: located in, ISS PMID:11299361
- ARGOS: is active in, IBA | located in, IDA PMID:12953103; ISS; IEA
- AT14A: located in, HDA PMID:25293756; IEA
- AT1G02405: located in, TAS PMID:12068095; TAS PMID:12805588
- AT1G05450: located in, TAS PMID:12068095; TAS PMID:12805588
- AT1G05840: located in, TAS PMID:12068095; TAS PMID:12805588
- AT1G07135: located in, TAS PMID:12068095; TAS PMID:12805588
- AT1G07460: located in, TAS PMID:12068095; TAS PMID:12805588
- AT1G07650: is active in, IBA | located in, IDA PMID:32308664; IEA
- AT1G08210: located in, TAS PMID:12068095; TAS PMID:12805588
- AT1G08800: is active in, IBA | located in, IDA PMID:23995081
- AT1G18280: located in, TAS PMID:12068095; TAS PMID:12805588
- AT1G20030: located in, TAS PMID:12068095; TAS PMID:12805588
- AT1G21090: located in, TAS PMID:12068095; TAS PMID:12805588
- AT1G22480 (Cupredoxin superfamily protein): located in, TAS PMID:12068095; TAS PMID:12805588; IEA
- AT1G23040: located in, TAS PMID:12068095; TAS PMID:12805588
- AT1G23050 (hydroxyproline-rich glycoprotein family protein): located in, TAS PMID:12068095; TAS PMID:12805588
- AT1G24140: located in, TAS PMID:12068095; TAS PMID:12805588; IEA
- AT1G26450: located in, TAS PMID:12068095; TAS PMID:12805588; IEA
- AT1G29980: located in, TAS PMID:12068095; TAS PMID:12805588
- AT1G30800: located in, TAS PMID:12068095; TAS PMID:12805588; IEA
- AT1G31720: located in, IDA PMID:26930070
- AT1G32860: located in, TAS PMID:12068095; TAS PMID:12805588
- AT1G36150: located in, TAS PMID:12068095; TAS PMID:12805588
- AT1G53210: located in, IDA PMID:23148213; IEA
- AT1G54860 (Glycoprotein membrane precursor GPI-anchored): located in, TAS PMID:12068095; TAS PMID:12805588
- AT1G55260 (Bifunctional inhibitor/lipid-transfer protein/seed storage 2S albumin superfamily protein): located in, TAS PMID:12068095; TAS PMID:12805588
- AT1G56320: located in, TAS PMID:12068095; TAS PMID:12805588
- AT1G59970: located in, TAS PMID:12068095; TAS PMID:12805588; IEA
- AT1G61900: located in, TAS PMID:12068095; TAS PMID:12805588
- AT1G62660: located in, HDA PMID:25293756; IEA
- AT1G62790: located in, TAS PMID:12068095; TAS PMID:12805588
- AT1G63550 (Receptor-like protein kinase-related family protein): located in, TAS PMID:12068095; TAS PMID:12805588
- AT1G63580: located in, TAS PMID:12068095; TAS PMID:12805588; IEA
- AT1G64760: located in, TAS PMID:12068095; TAS PMID:12805588; IEA
- AT1G65240: located in, TAS PMID:12068095; TAS PMID:12805588
- AT1G66250: located in, TAS PMID:12068095; TAS PMID:12805588; IEA
- AT1G70750: is active in, IBA | located in, IDA PMID:23995081
- AT1G70985: located in, TAS PMID:12068095; TAS PMID:12805588
- AT1G70990: located in, TAS PMID:12068095; TAS PMID:12805588
- AT1G72230: located in, TAS PMID:12068095; TAS PMID:12805588; IEA
- AT1G73890: located in, TAS PMID:12068095; TAS PMID:12805588
- AT1G74790: located in, TAS PMID:10451111; TAS PMID:12068095; TAS PMID:12805588
- AT1G77780: located in, TAS PMID:12068095; TAS PMID:12805588
- AT2G01630: located in, TAS PMID:12068095; TAS PMID:12805588; IEA
- AT2G04620: located in, HDA PMID:25293756; IEA
- AT2G17760: located in, TAS PMID:12068095; TAS PMID:12805588; IEA
- AT2G19440: located in, TAS PMID:12068095; TAS PMID:12805588; IEA
- AT2G19550: located in, HDA PMID:25293756
- AT2G26600: located in, TAS PMID:12068095; TAS PMID:12805588
- AT2G26720 (Cupredoxin superfamily protein): located in, TAS PMID:12068095; TAS PMID:12805588; IEA
- AT2G27130: located in, TAS PMID:12068095; TAS PMID:12805588
- AT2G28410: located in, TAS PMID:12068095; TAS PMID:12805588
- AT2G29660: located in, TAS PMID:12068095; TAS PMID:12805588
- AT2G31050: located in, TAS PMID:12068095; TAS PMID:12805588; IEA
- AT2G32240: located in, HDA PMID:25293756
- AT2G34150: located in, IDA PMID:19825598
- AT2G34510: located in, TAS PMID:12068095; TAS PMID:12805588
- AT2G44290: located in, TAS PMID:12068095; TAS PMID:12805588
- AT2G44300: located in, TAS PMID:12068095; TAS PMID:12805588
- AT2G45040: located in, TAS PMID:12068095; TAS PMID:12805588; IEA
- AT2G48130: located in, TAS PMID:12068095; TAS PMID:12805588
- AT3G01730: located in, TAS PMID:12068095; TAS PMID:12805588
- AT3G01940: located in, TAS PMID:12068095; TAS PMID:12805588
- AT3G01950: located in, TAS PMID:12068095; TAS PMID:12805588
- AT3G02740: located in, TAS PMID:12068095; TAS PMID:12805588
- AT3G04010: located in, TAS PMID:12068095; TAS PMID:12805588; IEA
- AT3G04640: located in, TAS PMID:12068095; TAS PMID:12805588
- AT3G06035: located in, TAS PMID:12068095; TAS PMID:12805588
- AT3G06750: located in, TAS PMID:12068095; TAS PMID:12805588
- AT3G13560: located in, TAS PMID:12068095; TAS PMID:12805588; IEA
- AT3G15720: located in, TAS PMID:12068095; TAS PMID:12805588
- AT3G15800: located in, TAS PMID:12068095; TAS PMID:12805588
- AT3G18050: located in, TAS PMID:12068095; TAS PMID:12805588
- AT3G19940: located in, EXP PMID:26893494; IEA
- AT3G22600: located in, TAS PMID:12068095; TAS PMID:12805588
- AT3G24330: located in, TAS PMID:12068095; TAS PMID:12805588; IEA
- AT3G26110: located in, TAS PMID:12068095; TAS PMID:12805588
- AT3G27200: located in, TAS PMID:12068095; TAS PMID:12805588; IEA
- AT3G27410: located in, TAS PMID:12068095; TAS PMID:12805588
- AT3G43960: located in, TAS PMID:12068095; TAS PMID:12805588
- AT3G44100 (MD-2-related lipid recognition domain-containing protein): located in, TAS PMID:12068095; TAS PMID:12805588
- AT3G44326: located in, IDA PMID:28505379
- AT3G51330: located in, TAS PMID:12068095; TAS PMID:12805588; IEA
- AT3G51350: located in, TAS PMID:12068095; TAS PMID:12805588; IEA
- AT3G53190 (Pectin lyase-like superfamily protein): located in, TAS PMID:12068095; TAS PMID:12805588
- AT3G55790: located in, TAS PMID:12068095; TAS PMID:12805588
- AT3G58550: located in, TAS PMID:12068095; TAS PMID:12805588
- AT3G58890: located in, TAS PMID:12068095; TAS PMID:12805588
- AT3G60270: located in, TAS PMID:12068095; TAS PMID:12805588; IEA
- AT3G61980: located in, TAS PMID:12068095; TAS PMID:12805588
- AT4G08670 (Bifunctional inhibitor/lipid-transfer protein/seed storage 2S albumin superfamily protein): located in, TAS PMID:12068095; TAS PMID:12805588
- AT4G12360: located in, TAS PMID:12068095; TAS PMID:12805588
- AT4G12950: located in, TAS PMID:12068095; TAS PMID:12805588; IEA
- AT4G13990: located in, HDA PMID:25293756
- AT4G14746: located in, TAS PMID:12068095; TAS PMID:12805588
- AT4G14805 (Bifunctional inhibitor/lipid-transfer protein/seed storage 2S albumin superfamily protein): located in, TAS PMID:12068095; TAS PMID:12805588
- AT4G14815: located in, TAS PMID:12068095; TAS PMID:12805588
- AT4G15460: located in, TAS PMID:12068095; TAS PMID:12805588
- AT4G16140: located in, TAS PMID:12068095; TAS PMID:12805588
- AT4G16640: located in, TAS PMID:12068095; TAS PMID:12805588; IEA
- AT4G19370: located in, IDA PMID:26930070
- AT4G22630: located in, TAS PMID:12068095; TAS PMID:12805588
- AT4G22640: located in, TAS PMID:12068095; TAS PMID:12805588
- AT4G28085: located in, TAS PMID:12068095; TAS PMID:12805588
- AT4G28100: located in, TAS PMID:12068095; TAS PMID:12805588
- AT4G29360 (O-Glycosyl hydrolases family 17 protein): located in, TAS PMID:12068095; TAS PMID:12805588; IEA
- AT4G29680: located in, HDA PMID:25293756
- AT4G31140 (O-Glycosyl hydrolases family 17 protein): located in, TAS PMID:12068095; TAS PMID:12805588; IEA
- AT4G35880: located in, TAS PMID:12068095; TAS PMID:12805588; IEA
- AT4G36010: located in, TAS PMID:12068095; TAS PMID:12805588
- AT4G38140: located in, TAS PMID:12068095; TAS PMID:12805588; IEA
- AT4G38660: located in, TAS PMID:12068095; TAS PMID:12805588
- AT5G04310: located in, TAS PMID:12068095; TAS PMID:12805588
- AT5G04885: located in, TAS PMID:12068095; TAS PMID:12805588
- AT5G06560: located in, IDA PMID:23995081
- AT5G07475: located in, TAS PMID:12068095; TAS PMID:12805588; IEA
- AT5G09370: located in, TAS PMID:12068095; TAS PMID:12805588
- AT5G10080: located in, TAS PMID:12068095; TAS PMID:12805588; IEA
- AT5G11990: located in, TAS PMID:12068095; TAS PMID:12805588
- AT5G13900 (Bifunctional inhibitor/lipid-transfer protein/seed storage 2S albumin superfamily protein): located in, TAS PMID:12068095; TAS PMID:12805588
- AT5G14110: located in, TAS PMID:12068095; TAS PMID:12805588
- AT5G14150: located in, TAS PMID:12068095; TAS PMID:12805588
- AT5G16800: located in, IDA PMID:32548857
- AT5G18220: located in, TAS PMID:12068095; TAS PMID:12805588; IEA
- AT5G19230: located in, TAS PMID:12068095; TAS PMID:12805588
- AT5G19250: located in, TAS PMID:12068095; TAS PMID:12805588
- AT5G20870: located in, TAS PMID:12068095; TAS PMID:12805588; IEA
- AT5G22430: located in, TAS PMID:12068095; TAS PMID:12805588
- AT5G26290: located in, TAS PMID:12068095; TAS PMID:12805588
- AT5G26300: located in, TAS PMID:12068095; TAS PMID:12805588
- AT5G26330: located in, TAS PMID:12068095; TAS PMID:12805588; IEA
- AT5G28750: located in, IDA PMID:33279512; IEA
- AT5G35695: located in, HDA PMID:25293756
- AT5G35890: located in, TAS PMID:12068095; TAS PMID:12805588
- AT5G36260: located in, TAS PMID:12068095; TAS PMID:12805588
- AT5G39970: located in, TAS PMID:12068095; TAS PMID:12805588
- AT5G40620: located in, TAS PMID:12068095; TAS PMID:12805588
- AT5G40960 (transmembrane protein, putative (DUF 3339)): located in, TAS PMID:12068095; TAS PMID:12805588
- AT5G40970: located in, TAS PMID:12068095; TAS PMID:12805588
- AT5G40980: located in, TAS PMID:12068095; TAS PMID:12805588
- AT5G41280: located in, TAS PMID:12068095; TAS PMID:12805588; IEA
- AT5G41290: located in, TAS PMID:12068095; TAS PMID:12805588; IEA
- AT5G41300: located in, TAS PMID:12068095; TAS PMID:12805588; IEA
- AT5G42720: located in, TAS PMID:12068095; TAS PMID:12805588
- AT5G49280: located in, TAS PMID:12068095; TAS PMID:12805588
- AT5G50560: located in, TAS PMID:12068095; TAS PMID:12805588
- AT5G50660 (transmembrane protein, putative (DUF 3339)): located in, TAS PMID:12068095; TAS PMID:12805588
- AT5G56590: located in, TAS PMID:12068095; TAS PMID:12805588
- AT5G58090: located in, TAS PMID:12068095; TAS PMID:12805588; IEA
- AT5G58480: located in, TAS PMID:12068095; TAS PMID:12805588; IEA
- AT5G62200: located in, TAS PMID:12068095; TAS PMID:12805588
- AT5G62210: located in, TAS PMID:12068095; TAS PMID:12805588
- AT5G63500 (transmembrane protein, putative (DUF 3339)): located in, TAS PMID:12068095; TAS PMID:12805588
- AT5G63640: located in, EXP PMID:24316203; IEA
- AT5G64790: located in, TAS PMID:12068095; TAS PMID:12805588; IEA
- ATBETAFRUCT4: located in, HDA PMID:25293756
- ATDAD1: located in, IEA; ISS PMID:9225471
- ATG8E: located in, IDA PMID:15860017
- ATL5: located in, IEA; ISS PMID:10480382
- AtMT4a: located in, IDA PMID:22014117
- AtMT4b: located in, IDA PMID:22014117
- ATPI4K ALPHA: located in, EXP PMID:12805633; IEA
- ATPUP13: located in, TAS PMID:10662864; IEA
- ATR1: located in, NAS PMID:31511315
- ATS3: located in, TAS PMID:12068095; TAS PMID:12805588
- AUD1: located in, TAS PMID:12481102; IEA
- BAP1 (BON association protein 1): located in, IDA PMID:17018034; IEA
- BCB: located in, TAS PMID:12068095; TAS PMID:12805588
- BCP1 (homolog of Brassica campestris pollen protein 1): located in, TAS PMID:12068095; TAS PMID:12805588; IEA
- BG_PPAP: located in, TAS PMID:12068095; TAS PMID:12805588
- BPA1: located in, EXP PMID:18845362; IEA
- BZIP28: located in, IDA PMID:18849477
- c-NAD-MDH3: located in, HDA PMID:25293756
- CB5-E: is active in, IBA | located in, HDA PMID:25293756
- CBL2: located in, IDA PMID:19686372
- CBL3: located in, IDA PMID:19686372
- CBL8: located in, IDA PMID:19686372
- CDPK6: located in, IDA PMID:20497378
- CDS1: located in, IEA; ISS PMID:9085581
- CER3: located in, ISS PMID:12724542
- CINV1: located in, IDA PMID:17220200
- CKI1: located in, IDA PMID:8875940
- CLV1: is active in, IBA | located in, ISS PMID:9160749
- CLV2: located in, ISS PMID:10521522
- CNGC4: is active in, IBA | located in, IDA PMID:12566578; IEA
- CNI1: located in, IDA PMID:19702666; IEA
- COB: located in, TAS PMID:12068095; TAS PMID:12376623; TAS PMID:12805592; IEA
- COBL1: located in, TAS PMID:12068095; TAS PMID:12376623; TAS PMID:12805589; IEA
- COBL10: located in, TAS PMID:12068095; TAS PMID:12376623; TAS PMID:12805594; IEA
- COBL11: located in, TAS PMID:12068095; TAS PMID:12376623; TAS PMID:12805596; IEA
- COBL2: located in, TAS PMID:12068095; TAS PMID:12376623; TAS PMID:12805590; IEA
- COBL6: located in, TAS PMID:12068095; TAS PMID:12376623; TAS PMID:12805588; IEA
- COBL7: located in, TAS PMID:12068095; TAS PMID:12376623; TAS PMID:12805595; IEA
- COBL8: located in, TAS PMID:12068095; TAS PMID:12376623; TAS PMID:12805593; IEA
- COPT1: located in, IEA; ISS PMID:7499355
- CPK5: located in, TAS PMID:12068094; IEA
- CPK6: located in, TAS PMID:12068094
- CPR5: located in, TAS PMID:11846876; IEA
- CRK11: located in, IEA; ISS PMID:10377997
- CRR3: located in, IDA PMID:17041026
- CRR7: located in, IDA PMID:16359395
- CSLB01: located in, HDA PMID:25293756; IEA
- CYP5: located in, IDA PMID:10715321; IEA
- CYP71A12: located in, NAS PMID:31511315; IEA
- CYP71A13: located in, NAS PMID:31511315; IEA
- CYP79B2 (cytochrome P450, family 79, subfamily B, polypeptide 2): is active in, IBA | located in, NAS PMID:31511315; IEA
- DEX1: located in, ISS PMID:11743117
- DRP3A: is active in, IBA | located in, IDA PMID:11706203
- E13L3 (glucan endo-1,3-beta-glucosidase-like protein 3): located in, TAS PMID:12068095; TAS PMID:12805588; IEA
- EDA4: located in, TAS PMID:12068095; TAS PMID:12805588
- EHD1: located in, IDA PMID:18547399
- EHD2: located in, IDA PMID:18547399
- EMS1: is active in, IBA | located in, IDA PMID:12154130; IEA
- ENODL1: located in, TAS PMID:12068095; TAS PMID:12805588; IEA
- ENODL11: located in, TAS PMID:12068095; TAS PMID:12805588; IEA
- ENODL12: located in, TAS PMID:12068095; TAS PMID:12805588; IEA
- ENODL13 (early nodulin-like protein 13): located in, TAS PMID:12068095; TAS PMID:12805588; IEA
- ENODL14: located in, TAS PMID:12068095; TAS PMID:12805588; IEA
- ENODL15: located in, TAS PMID:12068095; TAS PMID:12805588; IEA
- ENODL16: located in, TAS PMID:12068095; TAS PMID:12805588; IEA
- ENODL17: located in, TAS PMID:12068095; TAS PMID:12805588; IEA
- ENODL18: located in, TAS PMID:12068095; TAS PMID:12805588
- ENODL2: located in, TAS PMID:12068095; TAS PMID:12805588; IEA
- ENODL3: located in, TAS PMID:12068095; TAS PMID:12805588; IEA
- ENODL4: located in, TAS PMID:12068095; TAS PMID:12805588; IEA
- ENODL5: located in, TAS PMID:12068095; TAS PMID:12805588; IEA
- ENODL6: located in, TAS PMID:12068095; TAS PMID:12805588; IEA
- ENODL7: located in, TAS PMID:12068095; TAS PMID:12805588; IEA
- ENODL8: located in, TAS PMID:12068095; TAS PMID:12805588; IEA
- ENODL9: located in, TAS PMID:12068095; TAS PMID:12805588; IEA
- ERD10 (Dehydrin family protein): located in, IDA PMID:15356392
- ERL1: is active in, IBA | located in, IDA PMID:22241782
- ESP3: located in, IDA PMID:21963668
- F2KP (fructose-2,6-bisphosphatase): located in, EXP PMID:18433157; IEA
- FLA1: located in, TAS PMID:12068095; TAS PMID:12805588; IEA
- FLA10: located in, TAS PMID:12068095; TAS PMID:12805588; IEA
- FLA11: located in, TAS PMID:12068095; TAS PMID:12805588; IEA
- FLA12 (FASCICLIN-like arabinogalactan-protein 12): located in, TAS PMID:12068095; TAS PMID:12805588; IEA
- FLA13: located in, TAS PMID:12068095; TAS PMID:12805588; IEA
- FLA14: located in, TAS PMID:12068095; TAS PMID:12805588; IEA
- FLA2: located in, TAS PMID:12068095; TAS PMID:12805588; IEA
- FLA3: located in, TAS PMID:12068095; TAS PMID:12805588; IEA
- FLA5: located in, TAS PMID:12068095; TAS PMID:12805588; IEA
- FLA6: located in, TAS PMID:12068095; TAS PMID:12805588; IEA
- FLA7: located in, TAS PMID:12068095; TAS PMID:12805588; IEA
- FLA8: located in, TAS PMID:12068095; TAS PMID:12805588; IEA
- FLA9: located in, TAS PMID:12068095; TAS PMID:12805588; IEA
- FLOT1: located in, EXP PMID:15618420; IEA
- FLS2: located in, IDA PMID:16510871; ISS PMID:10911994
- GAE3: located in, TAS PMID:15247385
- GDU1: is active in, IBA | located in, IDA PMID:15208395; IDA PMID:22291198
- GPAT1 (glycerol-3-phosphate acyltransferase 1): is active in, IBA | located in, IDA PMID:12897259; IEA
- GSTU4: located in, NAS PMID:31511315
- HA1: located in, IDA PMID:8300635; IEA; ISS PMID:2521951
- HA2: located in, IDA PMID:8300635; IEA
- HA3 (H[+]-ATPase 3): located in, IDA PMID:8300635; IEA
- HCT: located in, IDA PMID:23175744
- HIPL2 (hipl2 protein precursor): located in, TAS PMID:12068095; TAS PMID:12805588
- HMG1: located in, TAS PMID:2491679
- HYP1: located in, IEA; ISS
- IQD5: located in, IDA PMID:28115582
- IRX6: located in, TAS PMID:12068095; TAS PMID:12376623; TAS PMID:12805591; IEA
- KCS1: located in, IEA; ISS PMID:10074711
- KEA1 (K+ efflux antiporter 1): is active in, IBA | located in, HDA PMID:25293756; IEA
- KT1: located in, NAS PMID:11500563; IEA
- KT2: located in, NAS PMID:11500563; IEA
- KUP7 (K+ uptake permease 7): located in, NAS PMID:11500563; IEA
- LAZ1: is active in, IBA | located in, IDA PMID:20830211; IEA
- LCB2 (long chain base2): located in, IDA PMID:11726713
- LLG1: located in, TAS PMID:12068095; TAS PMID:12805588
- LLG2: located in, TAS PMID:12068095; TAS PMID:12805588
- LLG3 (LORELEI-LIKE-GPI ANCHORED PROTEIN 3): located in, TAS PMID:12068095; TAS PMID:12805588
- LST8-1: located in, IDA PMID:22307851
- LTI30: located in, IDA PMID:15356392
- LTPG1: located in, TAS PMID:12068095; TAS PMID:12805588
- LTPG2: located in, TAS PMID:12068095; TAS PMID:12805588
- LYM1: located in, TAS PMID:12068095; TAS PMID:12805588
- LYM2: located in, TAS PMID:12068095; TAS PMID:12805588
- LYM3 (Peptidoglycan-binding LysM domain-containing protein): located in, TAS PMID:12068095; TAS PMID:12805588
- MAG1: located in, IDA PMID:16582012
- MIZ1: located in, IDA PMID:22285304
- MMP: located in, TAS PMID:12068095; TAS PMID:12805588; IEA
- MTM1: located in, ISS PMID:10930523
- NAC069: located in, EXP PMID:21450938; IEA
- NDF5 (NDH-dependent cyclic electron flow 5): located in, IDA PMID:19122188
- NDR1: located in, ISS PMID:9395402
- NRT2:1: located in, ISS PMID:16157886
- NTM1: located in, EXP PMID:17098812; IEA
- OPT1: located in, IEA; ISS PMID:11788749
- OPT2: located in, IEA; ISS PMID:11788749
- OPT3: located in, IEA; ISS PMID:11788749
- OPT4: located in, IEA; ISS PMID:11788749
- OPT5 (oligopeptide transporter 5): located in, IEA; ISS PMID:11788749
- OPT6: located in, IEA; ISS PMID:11788749
- OPT7: located in, IEA; ISS PMID:11788749
- OPT8: located in, IEA; ISS PMID:11788749
- OPT9: located in, IEA; ISS PMID:11788749
- ORS1: is active in, IBA | located in, ISS; IEA
- OZS1: located in, IDA; IEA
- PAD3: located in, NAS PMID:31511315; IEA
- PCC1: located in, TAS PMID:19933165
- PCME: located in, IDA PMID:16870359
- PDCB1: located in, TAS PMID:12068095; TAS PMID:12805588; IEA
- PDCB3: located in, TAS PMID:12068095; TAS PMID:12805588; IEA
- PDCB4: located in, TAS PMID:12068095; TAS PMID:12805588; IEA
- PDCB5: located in, TAS PMID:12068095; TAS PMID:12805588; IEA
- PDE320: located in, IDA PMID:22269056
- PEN2: located in, IDA PMID:16293760
- PETC: located in, HDA PMID:25293756; IEA
- PHOT2: located in, ISS PMID:12172018
- PI-4KBETA1: is active in, IBA | located in, IDA PMID:16567499
- PIP5K9: located in, IDA PMID:17220200; IEA
- PIS1: located in, IDA PMID:10809447; IEA
- PLA2A: located in, IDA PMID:16297072
- PLDALPHA1: located in, IDA PMID:10198096; IEA
- PLDALPHA2: located in, EXP PMID:10198096; IEA
- PLDALPHA3: located in, IEA; ISS
- PLDBETA2: located in, IEA; ISS
- PLDGAMMA1: located in, EXP PMID:10198096; IEA
- PMEPCRA (methylesterase PCR A): located in, HDA PMID:25293756
- PMR6: located in, TAS PMID:12068095; TAS PMID:12805588
- PRA8: located in, EXP PMID:18845362; IEA
- PUP10: located in, TAS PMID:10662864; IEA
- PUP11: located in, TAS PMID:10662864; IEA
- PUP12: located in, TAS PMID:10662864; IEA
- PUP14 (purine permease 14): located in, TAS PMID:10662864; IEA
- PUP15: located in, TAS PMID:10662864; IEA
- PUP16: located in, TAS PMID:10662864; IEA
- PUP17: located in, TAS PMID:10662864; IEA
- PUP18: located in, TAS PMID:10662864; IEA
- PUP19: located in, TAS PMID:10662864; IEA
- PUP2: located in, TAS PMID:10662864; IEA
- PUP3: located in, TAS PMID:10662864; IEA
- PUP4: located in, TAS PMID:10662864; IEA
- PUP5: located in, TAS PMID:10662864; IEA
- PUP6 (purine permease 6): located in, TAS PMID:10662864; IEA
- PUP7 (purine permease 7): located in, TAS PMID:10662864; IEA
- PUP8: located in, TAS PMID:10662864; IEA
- PUP9: located in, TAS PMID:10662864
- QUA3: located in, IDA PMID:21725030
- RAB6A: located in, IDA PMID:8159788
- REF4: located in, TAS PMID:18430946
- RGP2: located in, ISS PMID:9536051
- RGP3: located in, ISS PMID:9536051
- RIC7: located in, TAS PMID:12068095; TAS PMID:12805588; IEA
- RIN4: located in, IDA PMID:11955429; IDA PMID:15845764
- RK1: located in, ISS PMID:16668863
- RLK4: located in, ISS PMID:8220453
- RLP29: located in, TAS PMID:12068095; TAS PMID:12805588; IEA
- RMA1: located in, IDA PMID:9664717
- RPS4: located in, ISS PMID:10571887
- SBI1: located in, EXP PMID:21558554; IEA
- SDH3-1: located in, IEA; ISS PMID:12374303
- SDH3-2 (succinate dehydrogenase 3-2): located in, IEA; ISS PMID:12374303
- SDP1 (Patatin-like phospholipase family protein): located in, EXP PMID:16473965; IEA
- SEC10b: located in, IDA PMID:17432890
- SETH1: located in, TAS PMID:14671020; IEA
- SHV2: located in, TAS PMID:12068095; TAS PMID:12376623; TAS PMID:12805597; IEA
- SHV3: located in, TAS PMID:12068095; TAS PMID:12805588; IEA
- SKS1: located in, TAS PMID:12068095; TAS PMID:12805588; IEA
- SKS2: located in, TAS PMID:12068095; TAS PMID:12805588; IEA
- SKU5: located in, TAS PMID:12068095; TAS PMID:12119380; TAS PMID:12805588; IEA
- SMO1-1 (sterol-4alpha-methyl oxidase 1-1): located in, TAS PMID:14653780
- SMO2-2: located in, TAS PMID:14653780
- SNRK2.4: located in, IDA PMID:22738204
- SNX1: located in, IDA PMID:16582012; IEA
- SNX2b: located in, IDA PMID:19825596
- SOS5 (Fasciclin-like arabinogalactan family protein): located in, TAS PMID:12068095; TAS PMID:12805588; IEA
- SVL1: located in, TAS PMID:12068095; TAS PMID:12805588; IEA
- SVL2 (SHV3-like 2): located in, TAS PMID:12068095; TAS PMID:12805588; IDA PMID:16602701; IEA
- SVL3: located in, TAS PMID:12068095; TAS PMID:12805588; IEA
- SVL4: located in, TAS PMID:12068095; TAS PMID:12805588; IEA
- SVL5: located in, TAS PMID:12068095; TAS PMID:12805588; IEA
- SYP21: located in, IDA PMID:16935987; IEA
- SYP71: located in, EXP PMID:15060130; IEA
- TAG1: located in, TAS PMID:10601854; IDA PMID:22233193
- TMM: located in, TAS PMID:12068095; TAS PMID:12805588; IDA PMID:22241782; IEA
- TOM2A: located in, IEA; ISS PMID:12514139
- TRANS11: located in, RCA; IEA
- TRH1: located in, NAS PMID:11500563; IEA
- TRP1: located in, IDA PMID:19567478
- TSPO: is active in, IBA | located in, IDA PMID:19548979; IEA
- UBC32: located in, IDA PMID:22214659; IEA
- UCC1: located in, TAS PMID:12068095; TAS PMID:12805588; IEA
- UCC2: located in, TAS PMID:12068095; TAS PMID:12805588; IEA
- UCC3: located in, TAS PMID:12068095; TAS PMID:12805588; IEA
- UXS1: located in, TAS PMID:12481102; IEA
- UXS4: located in, TAS PMID:12481102; IEA
- VPS26A: located in, IDA PMID:16582012
- VPS35C (VPS35 homolog C): located in, IDA PMID:16582012; IEA
- WIH2: located in, EXP PMID:15060130; IEA
- XYL4: located in, HDA PMID:25293756
- XYP1: located in, TAS PMID:12068095; TAS PMID:12805588
- ZAC (Calcium-dependent ARF-type GTPase activating protein family): located in, IDA PMID:11202441
- ZAT: located in, IDA PMID:22520078; IEA

Genes annotated directly: located in, ISS; IEA (23):
AT1G05520, AT1G14730, AT1G26100, AT2G21630, AT2G27460, AT3G23660, AT4G01810, AT4G14160, AT5G43670, EXPB6, HIPP20, HIPP21, HIPP22, HIPP25, HIPP27, NAC001, NAC014, NAC016, NAC060, NAC2, PDS3, PLDBETA1, SDP1-LIKE

Genes annotated directly: located in, IEA (2536):
AAPT1, AAPT2, ABA1, ABC4, ABCA1, ABCA10, ABCA11, ABCA12, ABCA2, ABCA3, ABCA4, ABCA5, ABCA6, ABCA7, ABCA8, ABCA9, ABCB20, ABCB23, ABCB24, ABCB25, ABCB26, ABCB28, ABCB6, ABCC1, ABCC10,
ABCC11, ABCC12, ABCC13, ABCC14, ABCC15, ABCC2, ABCC3, ABCC4, ABCC5, ABCC6, ABCC7, ABCC8, ABCC9, ABCD1, ABCD2, ABCE1, ABCE2, ABCG1, ABCG10, ABCG11, ABCG12, ABCG13, ABCG14, ABCG15, ABCG16,
ABCG17, ABCG18, ABCG19, ABCG2, ABCG20, ABCG21, ABCG22, ABCG23, ABCG25, ABCG26, ABCG27, ABCG29, ABCG3, ABCG30, ABCG31, ABCG32, ABCG33, ABCG34, ABCG35, ABCG37, ABCG38, ABCG39, ABCG4, ABCG40, ABCG41,
ABCG42, ABCG43, ABCG5, ABCG6, ABCG7, ABCG8, ABCG9, ABCI1, ABCI10, ABCI11, ABCI12, ABCI18, ABCI4, ABCI5, ACA.l, ACA1, ACA10, ACA11, ACA4, ACA7, ACA8, AGY1, AHA10, ALA2, ALA3,
ALB3, ALB4, ALIS1, ALIS5, ALMT6, alpha-ADR, ALPHA-SNAP1, ALPHA-SNAP2, AMT1;1, AMT1;2, AMT1;3, AMT1;4, AMT1;5, AMT2, ANK1, ANNAT2, APE2, APG2, APM1, APRL4, APRL5, APRL6, APRL7, ARA1, ARAC1
